DNA replication factor A complex
Danio rerio, Gene Ontology annotations

A conserved heterotrimeric complex that binds nonspecifically to single-stranded DNA and is required for multiple processes in eukaryotic DNA metabolism, including DNA replication, DNA repair, and recombination. In all eukaryotic organisms examined the complex is composed of subunits of approximately 70, 30, and 14 kDa.

Identifier: GO:0005662
Synonyms: replication protein A; RPA
Parent terms: is a nuclear protein-containing complex; part of nuclear replisome
Aspect: cellular component
Evidence codes: IBA biological aspect of ancestor; ISS sequence or structural similarity

Genes annotated directly (2):
- rpa1 (replication protein A1): part of, ISS; IBA
- tonsl (tonsoku-like, DNA repair protein): colocalizes with, ISS
